CW-2
Homo sapiens, Harmonizome dataset Sanger Dependency Map Cancer Cell Line Proteomics

cell line derived from Colorectal Carcinoma Tumour (Cell Model Passports, SIDM00282)

Link: https://cellmodelpassports.sanger.ac.uk/passports/SIDM00282
Set type: cell line
Association: gene-cell line associations by differential expression of genes across cell lines
Measurement: protein expression by mass spectrometry

Higher abundance (97):
METAP1 POSTN NDUFAF4 BAZ1A CEBPZ DLAT GLYCTK EPCAM SCO1 ABCB1 PDCD11 MCCC2 NDUFV1 CLYBL COA7 NDUFA10 RPL27A OASL HDHD3 ENAH DDX10 ME2 THNSL1 TTC19 RMND1
NDUFB4 NDUFA12 NDUFS8 PUM3 VPS18 NDUFS2 RPL7 PDE12 KIF3A CEPT1 SUCLG1 ACADS MORF4L2 PDZD8 MORF4L1 TAMM41 LGALS3 NDUFB1 NDUFS1 CHD6 UGT8 HADH CASK MINPP1 NDUFA13
NDUFB7 AGMAT SFXN4 ISCA1 SURF6 KRR1 RRP1 ABT1 MARS2 TBL3 MMAA HSD17B4 NOC2L NDUFS7 NSA2 C20orf204 TMT1B RDH13 RPL18 DECR2 COX6C HACL1 SLC12A2 GUF1 LRPPRC
CISD2 WDR36 STX18 MRFAP1 NDUFS3 BRI3BP CDK18 NDUFA7 NDUFA5 RRP12 IMP4 NDUFAF3 AAAS CYB5A MCAT NDUFB9 DDX28 SRPK1 AGPAT5 MRPS34 DIMT1 NDUFA9

Lower abundance (99):
- DOCK10 (dedicator of cytokinesis 10)
- PXN (paxillin)
- MAP3K7 (mitogen-activated protein kinase kinase kinase 7)
- ARL14EP (ARF like GTPase 14 effector protein)
- USP11 (ubiquitin specific peptidase 11)
- WNK1 (WNK lysine deficient protein kinase 1)
- ZMYND8 (zinc finger MYND-type containing 8)
- MIR3910-2 (microRNA 3910-2)
- EOGT (EGF domain specific O-linked N-acetylglucosamine transferase)
- DNAJB2 (DnaJ heat shock protein family (Hsp40) member B2)
- DAP (death associated protein)
- PPM1F (protein phosphatase, Mg2+/Mn2+ dependent 1F)
- NKIRAS2 (NFKB inhibitor interacting Ras like 2)
- GID8 (GID complex subunit 8 homolog)
- FHL2 (four and a half LIM domains 2)
- ADAR (adenosine deaminase RNA specific)
- IFITM3 (interferon induced transmembrane protein 3)
- TLE1 (TLE family member 1, transcriptional corepressor)
- SVIL (supervillin)
- MTR (5-methyltetrahydrofolate-homocysteine methyltransferase)
- ARFGAP1 (ARF GTPase activating protein 1)
- PROSER2 (proline and serine rich 2)
- TJP1 (tight junction protein 1)
- ZNF148 (zinc finger protein 148)
- PHF6 (PHD finger protein 6)
- RBMS2 (RNA binding motif single stranded interacting protein 2)
- CCDC43 (coiled-coil domain containing 43)
- POLR2K (RNA polymerase II, I and III subunit K)
- PLIN3 (perilipin 3)
- MFGE8 (milk fat globule EGF and factor V/VIII domain containing)
- AP1G2 (adaptor related protein complex 1 subunit gamma 2)
- DLGAP4 (DLG associated protein 4)
- MARCKS (myristoylated alanine rich protein kinase C substrate)
- RBM26 (RNA binding motif protein 26)
- CKS1B (CDC28 protein kinase regulatory subunit 1B)
- HSPB1 (heat shock protein family B (small) member 1)
- KLC1 (kinesin light chain 1)
- NUDCD3 (NudC domain containing 3)
- DES (desmin)
- PI4KB (phosphatidylinositol 4-kinase beta)
- PIP4K2A (phosphatidylinositol-5-phosphate 4-kinase type 2 alpha)
- GGT5 (gamma-glutamyltransferase 5)
- MCDR3 (macular dystrophy, retinal 3)
- PRKAA2 (protein kinase AMP-activated catalytic subunit alpha 2)
- LRRC27 (leucine rich repeat containing 27)
- SACK1G (scaffolding CK1 anchoring protein G)
- SHC1 (SHC adaptor protein 1)
- TXNDC9 (thioredoxin domain containing 9)
- PRKD2 (protein kinase D2)
- MED20 (mediator complex subunit 20)
- FXYD3 (FXYD domain containing ion transport regulator 3)
- CHD1L (chromodomain helicase DNA binding protein 1 like)
- ZFYVE19 (zinc finger FYVE-type containing 19)
- SAAL1 (serum amyloid A like 1)
- PPP2R1B (protein phosphatase 2 scaffold subunit Abeta)
- LANCL2 (LanC like glutathione S-transferase 2)
- TNC (tenascin C)
- THBD (thrombomodulin)
- MTFR1 (mitochondrial fission regulator 1)
- ANXA6 (annexin A6)
- RANBP9 (RAN binding protein 9)
- SEC11A (SEC11 homolog A, signal peptidase complex subunit)
- RALGAPA1 (Ral GTPase activating protein catalytic subunit alpha 1)
- MOCS2 (molybdenum cofactor synthesis 2)
- ASCC1 (activating signal cointegrator 1 complex subunit 1)
- RBM3 (RNA binding motif protein 3)
- PEA15 (proliferation and apoptosis adaptor protein 15)
- HLA-B (major histocompatibility complex, class I, B)
- GTF2H5 (general transcription factor IIH subunit 5)
- TJAP1 (tight junction associated protein 1)
- KMT2A (lysine methyltransferase 2A)
- WDR13 (WD repeat domain 13)
- EPN1 (epsin 1)
- TTC9C (tetratricopeptide repeat domain 9C)
- RBM5 (RNA binding motif protein 5)
- B4GAT1 (beta-1,4-glucuronyltransferase 1)
- CRLF3 (cytokine receptor like factor 3)
- MRPS6 (mitochondrial ribosomal protein S6)
- CDKN2A (cyclin dependent kinase inhibitor 2A)
- SKIC3 (SKI3 subunit of superkiller complex)
- TIMELESS (timeless circadian regulator)
- OSBPL3 (oxysterol binding protein like 3)
- FTO (FTO alpha-ketoglutarate dependent dioxygenase)
- FNTA (farnesyltransferase, CAAX box, subunit alpha)
- RNF168 (ring finger protein 168)
- PFN2 (profilin 2)
- BAG4 (BAG cochaperone 4)
- CALD1 (caldesmon 1)
- CRABP2 (cellular retinoic acid binding protein 2)
- EHHADH (enoyl-CoA hydratase and 3-hydroxyacyl CoA dehydrogenase)
- DHX36 (DEAH-box helicase 36)
- RNF11 (ring finger protein 11)
- HLA-A (major histocompatibility complex, class I, A)
- LAMTOR4 (late endosomal/lysosomal adaptor, MAPK and MTOR activator 4)
- TBC1D10A (TBC1 domain family member 10A)
- ACAD11 (acyl-CoA dehydrogenase family member 11)
- APBB1IP (amyloid beta precursor protein binding family B member 1 interacting protein)
- ERAP1 (endoplasmic reticulum aminopeptidase 1)
- FXR1 (FMR1 autosomal homolog 1)
